pantetheine-phosphate adenylyltransferase activity
Drosophila melanogaster, Gene Ontology annotations

Catalysis of the reaction: ATP + pantetheine 4'-phosphate = 3'-dephospho-CoA + diphosphate.

Identifier: GO:0004595
Synonyms: ATP:pantetheine-phosphate adenylyltransferase activity; phosphopantetheine adenylyltransferase activity
Parent terms: is a adenylyltransferase activity
Aspect: molecular function
Evidence codes: IEA electronic annotation; ISA sequence alignment

Genes annotated directly (1):
- Ppat-Dpck (Bifunctional Phosphopantetheine adenylyltransferase - Dephospho-CoA kinase): enables, IEA; ISA PMID:18407920
